NR1H2 (nuclear receptor subfamily 1 group H member 2)
Homo sapiens, UniBind robust binding sites

Method: ChIP-seq peaks with a well-placed motif match, within 1000 bases of a transcription start site; from most of the collection's experiments

Genes with a site, most supported first (1251):
RNF223, KCNAB2, ERRFI1, ENSG00000238290, DISP3, DHRS3, AC254633.1, ENSG00000288927, DDI2, EPHA2, ENSG00000227959, KLHDC7A, UBR4, RNF186, RNF186-AS1, EIF4G3, LINC02596, LINC00339, LINC01635, ENSG00000289694, LYPLA2, GALE, PNRC2, SRSF10, RCAN3,
PDIK1L, ENSG00000289452, NR0B2, SLC9A1, PHACTR4, YTHDF2, ENSG00000289291, PTP4A2, LOC128031832, TRAPPC3, MAP7D1, STK40, MIR6732, MANEAL, Y_RNA, ENSG00000235549, FOXJ3, PLK3, DYNLT4, BTBD19, ENSG00000290041, MUTYH, LRRC41, UQCRH, TXNDC12,
BTF3L4, CC2D1B, AL513218.2, CPT2, LOC101926907, ENSG00000237352, PATJ, ENSG00000271200, ENSG00000234784, ZRANB2, ZRANB2-DT, RABGGTB, SNORD45C, AL353651.1, SPATA1, GNG5, ENSG00000267561, ZNF326, ENSG00000228175, BTBD8, ENSG00000224093, BCAR3, F3, ENSG00000288736, AL359258.2,
AHCYL1, LINC02884, BCL2L15, NRAS, H2BC19P, H2BC21, H2AC20, BOLA1, H2AC21, RFX5, RFX5-AS1, S100A10, S100A2, S100A16, SHC1, CKS1B, ARHGEF2, ARHGEF2-AS1, LMNA, AL590666.3, TAGLN2, ENSG00000228917, DEDD, RN7SL466P, ATF6,
ATF6-DT, C1orf226, FMO9P, ENSG00000272205, BLZF1, NME7, DNM3, ENSG00000120341, ENSG00000289432, Metazoa_SRP, SMG7, SMG7-AS1, GS1-204I12.4, ENSG00000228238, AL353072.2, LOC124900414, TMEM9, ENSG00000232296, ENSG00000226330, SLC60A1, C1orf116, C4BPB, LAMB3, RNU5A-8P, ENSG00000235182,
RPS6KC1, BPNT1, ENSG00000228437, CAPN8, CAPN2, LOC102723834, CDC42BPA, IBA57, LOC124904546, ENSG00000224436, RN7SL299P, AL161640.1, AL160408.4, ENSG00000289377, LINC01348, RPL23AP23, TBCE, LOC124904559, COX20, BX323046.2, ENSG00000289994, ENSG00000233117, MANCR, AKR1C4, LOC105376381,
ENSG00000236420, ARL5B, KIAA1217, AL359546.1, BMS1, ZNF239, AL138760.1, UBE2D1, AC022387.2, AIFM2, ENSG00000289592, DDIT4-AS1, USP54, AC073389.1, ENSG00000225652, ZMIZ1, ANXA11, LINC00857, AC067750.1, ANKRD22, MYOF, DNMBP, ARMH3, SMC3, CCDC186,
MIR2110, ABLIM1, ENSG00000227307, TACC2, FANK1-AS1, C10orf90, SIGIRR, CD151, CHID1, ENSG00000230834, SYT8, NUP98, PGAP2, PPFIBP2, ENSG00000289518, LINC02709, LOC124902629, ENSG00000289919, LINC02547, AC124276.1, ENSG00000254670, KCNJ11, UEVLD, ANO3, BBOX1,
ENSG00000271332, LINC02742, EHF, IFTAP, RAG2, ALKBH3-AS1, AC087521.3, MADD, KBTBD4, NDUFS3, CNOT12, AP000781.1, ZDHHC5, LINC02739, ENSG00000255139, RNU6-933P, MYRF-AS1, AP001363.2, TMEM179B, AP001160.3, WDR74, SLC3A2, SLC22A10, ENSG00000270269, FKBP2,
LOC114841035, PPP1R14B, PPP1R14B-AS1, SLC25A45, ENSG00000290057, NEAT1, ENSG00000278050, ENSG00000278144, ENSG00000289259, ENSG00000290061, MALAT1, TALAM1, RELA, RELA-DT, FOSL1, ENSG00000254762, C11orf86, SYT12, RN7SKP239, CLCF1, ENSG00000256514, AP003419.3, ACY3, ALDH3B1, C11orf24,
LOC105369363, ENSG00000260877, ENSG00000255606, LINC02747, SLCO2B1, EED, ENSG00000288809, ARHGAP42, ARHGAP42-AS1, YAP1, ENSG00000270868, LOC102723838, WTAPP1, CASP4, MSANTD4, CFAP68, FDXACB1, ENSG00000258529, IL18, AP002755.1, TMPRSS4, RN7SL688P, HYOU1-AS1, USP2-AS1, UBASH3B,
VWA5A, ENSG00000289223, PRDM10, PRDM10-DT, MIR3649, LINC00940, AKAP3, NDUFA9, ENSG00000255639, GAPDH, ENSG00000255966, ZNF384, ENSG00000289303, ETV6, GPR19, RPL37AP9, EMP1, LINC01559, PTPRO, EPS8, DERA, PIK3C2G, BHLHE41, AC022509.3, AC022509.4,
PPFIBP1, LINC00941, DENND5B, BICD1, BICD1-AS1, AC048344.4, KIF21A, AMIGO2, PCED1B, AC008083.2, LOC124900322, RAPGEF3, SLC48A1, HDAC7, TUBA1C, ENSG00000258101, LIMA1, LARP4, RNU6-1273P, KRT80, ENSG00000257649, KRT7-AS, KRT8, KRT18, IGFBP6,
RARG, SP1, TMT1B, CD63, MYL6, MYL6B-AS1, RNF41, CS, ENSG00000257303, PAN2, STAT6, R3HDM2, SLC16A7, TBK1, AC135279.4, RPSAP52, ENSG00000225422, MDM2, AC011601.1, LOC100129589, ENSG00000257725, LINC01619, LOC105369908, ENSG00000257512, PGAM1P5,
LINC02410, TMPO, TMPO-AS1, TXNRD1-AS1, TXNRD1, C12orf76, ALDH2, TBX3, WSB2, GCN1, RNU4-2, HNF1A, PSMD9, ENSG00000256950, AC069503.4, RSRC2, KNTC1, OGFOD2, ABCB9, ENSG00000256028, LOC105370047, MIR5188, PARP4, MTIF3, LNX2,
ENSG00000186184, LINC00572, LINC00365, USPL1, HMGB1, TEX26-AS2, HSPH1, FRY, ENSG00000237637, ENSG00000226968, LINC02343, ENSG00000215483, ENSG00000229473, ENSG00000289852, ENSG00000289475, MIR548X2, COMMD6, UCHL3, ENSG00000261553, SCEL, SPRY2, SLITRK6, DOCK9, ENSG00000287330, ING1,
PRECSIT, ENSG00000290808, ENSG00000259060, TRAV33, ENSG00000256221, SCFD1, DTD2, ENSG00000203546, AL352984.1, AL136298.1, AL121790.2, FOXA1, TTC6, MIA2, MIA2-AS1, FBXO33, LOC105370460, FKBP3, FANCM, ENSG00000214900, AL163953.1, CCDC198, TIMM9, KIAA0586, PLEKHG3,
GPX2, LOC107984709, CPSF2, NDUFB1, AL049839.3, ENSG00000258404, LINC00239, MIR203A, MIR203B, LINC01852, ENSG00000259380, SPRED1, LOC105370777, C15orf62, EHD4, PLA2G4E-AS1, ENSG00000235390, GABPB1, ENSG00000244879, GABPB1-IT1, ENSG00000273674, DMXL2, TMOD3, RNU6-90P, RPS13P8,
RFX7, MINDY2, MINDY2-DT, GCNT3, ENSG00000240163, ANXA2, ENSG00000273721, AC007950.2, SLC51B, RNU5A-1, SNAPC5, MIR4512, SMAD6, SMAD3, SMAD3-AS1, ENSG00000259265, LINC02205, PKM, ENSG00000275527, PPCDC, AC090181.2, CTSH, LOC124900361, MRPS11, MRPL46,
ISG20, MFGE8, RNU7-195P, RN7SL346P, NR2F2-AS1, ENSG00000259579, AC009041.1, PRSS22, AC003965.2, LOC101929566, TNFRSF12A, CLDN6, ZNF263, CIITA, GSPT1, VWA3A, LOC105371129, AC133550.2, MAZ, AC009133.4, MVP, SRCAP, SRCAP-AS1, LOC107984901, CHD9NB,
AC092140.1, MT2A, NUP93, AC010542.2, RNA5SP429, ENSG00000260156, AC092142.2, HSD17B2, COTL1, GSE1, AC126696.1, RNF166, VPS9D1, MYO1C, KCTD11, CD68, WRAP53, TP53, KRABD2, AC135178.4, AC005291.2, SNHG29, ENSG00000277108, MIR33B, MIR6777,
SREBF1, ALDH3A1, MAP2K3, LOC124903956, LINC03146, ENSG00000263370, ENSG00000263369, ENSG00000290975, RFFL, SLFN5, AC022916.1, ENSG00000289211, LASP1NB, GRB7, NR1D1, RARA, AC004231.3, KRT15, NBR1, ETV4, LOC124904151, HOXB3, AC103702.1, ANKRD40, MSI2,
VEZF1, ENSG00000280233, RNF43, ENSG00000285897, RNVU1-34, APOH, ENSG00000289587, AC006947.1, ENSG00000279361, MAP2K6, ENSG00000267653, ENSG00000227036, GPRC5C, SLC16A5, MYO15B, ERLN, H3-3B, CYTH1, C1QTNF1-AS1, AC100791.1, MIR1250, NPLOC4, THOC1, ENSG00000263884, TGIF1,
ENSG00000262001, DLGAP1-AS6, GNAL, AP005137.2, ENSG00000266955, PSMG2, RPL23AP77, LAMA3, TTC39C, ACAA2, SCARNA17, ENSG00000252139, ENSG00000267322, NEDD4L, ENSG00000264116, ZNF516, ZNF516-DT, AC005256.1, DPP9, ENSG00000290068, CTXN1, ENSG00000269139, ENSG00000269693, YJU2B, CYP4F3,
CYP4F12, TPM4, AP1M1, AC020911.3, MYO9B, HAUS8, ENSG00000273654, GDF15, ELL, ENSG00000259242, AC008507.2, ENSG00000289845, ENSG00000280023, SPINT2, C19orf33, YIF1B, ENSG00000267375, AC104534.1, ECH1, ENSG00000288919, ZFP36, MIR4530, COQ8B, DEDD2, PAFAH1B3,
PRR19, ZNF45, ZNF224, CEACAM16-AS1, ERCC1, IGFL4, LOC105372424, SLC1A5, AP2S1, SELENOW, PPP1R15A, AC026803.2, BCL2L12, IRF3, PNKP, ACP4, PTPRH, AC010327.5, AC010327.7, SBK3, FAM110C, AC144450.1, ENSG00000288786, ENSG00000236790, AC093904.1,
KLF11, RRM2, DDX1, DTNB, GTF3C2, GTF3C2-AS2, ZNF512, ENSG00000259080, MRPL33, FOSL2, CYP1B1, RNU6-951P, ENSG00000213594, LINC01913, LRPPRC, ENSG00000288707, ENSG00000228481, RHOQ, ATP6V1E2, SOCS5, ENSG00000222005, ENSG00000239332, FBXO11, LOC100506235, LOC105369165,
AC092839.2, UGP2, LOC105374768, ENSG00000289176, SPRED2, AC012370.1, LOC105369167, RN7SL635P, AC007403.1, AAK1, RNU6-105P, TACR1-AS1, RETSAT, ELMOD3, AC062037.3, VAMP5, KDM3A, TMEM127, AC092675.1, IL1R2, FHL2, AC017002.6, POLR1B, ENSG00000237753, PAX8,
LINC01823, IWS1, PLEKHB2, GPR39, HNMT, ENSG00000229143, ACVR1, PSMD14, PSMD14-DT, AC008063.2, DHRS9, ENSG00000232788, CDCA7, NFE2L2, NCKAP1, NUP35, OSGEPL1, OSGEPL1-AS1, COQ10B, NBEAL1, LINC01963, ENSG00000233143, DIRC3, MIR375, CFAP65-AS1,
DNPEP, SGPP2, MFF, MFF-DT, RNA5SP121, RNU6-107P, LRRFIP1, AC124861.1, ANKMY1, GPR35, MAB21L4, SDCBP2, ENSG00000274949, PRNP, ENSG00000252096, FERMT1, MKKS, SLX4IP, AL158042.1, AL161938.1, BFSP1, LOC105372564, ENSG00000279164, HM13-AS1, MIR3193,
TRPC4AP, GDF5, CEP250, MIR1289-1, FER1L4, RBM39, AL035420.2, SGK2, PI3, RNU6ATAC38P, LOC100131496, RNU6-563P, B4GALT5, SLC9A8, AL161937.1, LINC01275, CEBPB, CEBPB-AS1, LINC01270, RIPOR3-AS1, ADNP, ADNP-AS1, ENSG00000287886, ENSG00000236352, MIR4756,
PCK1, RAB22A, PSMA7, ADRM1, DNAJC5, MIR99AHG, ENSG00000226580, ENSG00000156273, ENSG00000237945, RUNX1-AS1, ENSG00000205622, ABCG1, TFF1, PRMT2, TXNRD2, COMT, MIR4761, MED15, ZNRF3, ZNRF3-AS1, RHBDD3, EWSR1, LOC105372988, ENSG00000236054, Z82244.1,
MICALL1, CBY1, FAM227A, ACO2, SCUBE1-AS1, TBC1D22A, TADA3, ARPC4, ARPC4-TTLL3, PPARG, ENSG00000228242, ENSG00000290044, ANKRD28, TGFBR2, AC099541.1, LINC02009, TREX1, SPATA12, FOXP1, LINC00870, HHLA2, CIP2A, DZIP3, NECTIN2P1, LOC105374041,
SLC35A5, ATG3, CCDC80, LOC124909412, CSTA, SLC41A3, LOC124909425, HMCES, AC137695.3, AC097105.1, ACP3, DBR1, COPB2, COPB2-DT, ZBTB38, TFDP2, ATR, ENSG00000279320, TM4SF1, TM4SF1-AS1, TM4SF4, RNF13, GPR87, AADACP1, MBNL1,
MBNL1-AS1, LEKR1, LINC02029, LINC00880, KPNA4, KRT8P12, ARL14, TERC, Telomerase-vert, LRRC31, AC061708.1, ECT2, NAALADL2, LOC124900562, LINC02015, RPL7L1P8, AC083801.2, ALG3, EEF1AKMT4, EEF1AKMT4-ECE2, LIPH, ENSG00000197099, LOC101929106, ENSG00000214145, LSG1,
TFRC, RNF168, ENSG00000249673, CLNK, ENSG00000250039, RBPJ, AC024132.1, LINC02261, RHOH, LINC02265, RBM47, NFXL1, UGT2B7, RUFY3, RNU6-784P, AC009570.1, ANKRD17, CXCL2, ENSG00000289241, EREG, CXCL9, CCNI, ENSG00000289496, ANXA3, PRKG2-AS1,
NUDT9, PDLIM5, H2AZ1, ENSG00000245322, UBE2D3, AC004053.1, ARHGEF38, ENSG00000250522, GSTCD, INTS12, SGMS2, HADH, CYP2U1-AS1, CAMK2D, ARLN, SPRY1, AC078850.2, SLC7A11, SCOC, USP38, USP38-DT, SH3D19, ENSG00000287226, ETFDH, C4orf46,
SMIM31, ANXA10, DDX60L, CLCN3, ENSG00000177822, AC108142.1, AC099343.2, ACSL1, SORBS2, CCT5, ATPSCKMT, ENSG00000271980, ENSG00000250247, SELENOP, ENSG00000177738, ENSG00000251131, ANKRD55-AS1, ENSG00000289152, SREK1IP1, CWC27, ENSG00000248884, NSA2, GFM2, HOMER1, LOC124901013,
MEF2C, AC123595.1, AC123595.2, LUCAT1, ARRDC3-AS1, MCTP1, STARD4-AS1, ENSG00000224032, SNORA13, LOC105379130, ARL14EPL, LOC124900192, TNFAIP8, SNCAIP-AS3, CEP120, ZNF608, GDF9, UQCRQ, ENSG00000288758, SKP1, SEC24A, SAR1B, TGFBI, HNRNPA0, ENSG00000120709,
CDC25C, ENSG00000280987, SNHG4, ANKHD1, ANKHD1-DT, ANKHD1-EIF4EBP3, VTRNA1-1, ENSG00000292256, VTRNA1-2, SH3RF2, GRXCR2, CSNK1A1, ENSG00000241907, G3BP1, ATOX1, LOC100652758, MIR378H, AC091820.2, ENSG00000253348, AC110011.1, CPEB4, LINC01411, PRR7, ENSG00000246334, ENSG00000248996,
GMDS, GMDS-DT, MIR4645, ENSG00000230438, SERPINB6, TGILR, RPS25P7, FARS2, LYRM4, ENSG00000219993, TFAP2A-AS2, H4C2, H3C4, H2AC7, H2BC7, ENSG00000282988, H2BC8, H2AC8, H3C8, H2AC10P, H2BC10, ENSG00000290789, H4C8, ENSG00000289447, LOC105374988,
H2BC14, H2AC14, H4C12, H2BC17, H2AC17, ZSCAN31, ENSG00000289467, ENSG00000290051, HMGA1, ATP6V0CP3, BICRAL, CUL7, MAD2L1BP, LOC105375070, ENSG00000231881, HSP90AB1, CD2AP, ENSG00000270761, ADGRF4, LOC128092246, GCLC, LINC01564, LRRC1-DT, TINAG, ENSG00000289911,
PTP4A1, AL135905.1, LOC128125822, SCAT8, CGAS, AL359715.1, ENSG00000279022, LINC02542, IBTK, SLC35A1, ATG5, CRYBG1, AL356859.1, RPS24P12, AFG1L, SESN1, CEP57L1, LINC02541, PKIB, LAMA2, LINC03002, ENSG00000229017, ENSG00000289851, RAET1L, EZR,
EZR-AS1, AL627422.2, Z97205.1, SUN1, ADAP1, TMEM184A, MIR4648, TNRC18, AC092171.4, DAGLB, ENSG00000244167, SNORA63, LINC02889, HDAC9, MACC1, GIRGL, IGF2BP3, TRA2A, ENSG00000253552, HOXA-AS3, HOXA9, HOXA13, ENSG00000243766, ENSG00000276609, ENSG00000278708,
ENSG00000227014, ENSG00000196295, ANLN, MATCAP2, YAE1-DT, YAE1, MIR6838, AC004870.2, UPP1, DDC-AS1, CLDN4, ENSG00000289059, SEMA3C, SRI, FAM133B, ENSG00000278388, KPNA7, CYP3A5, ZNF3, KMT2E, ENSG00000228393, ENSG00000239569, SRPK2, RINT1, LINC02577,
IFRD1, LOC128031837, ENSG00000288640, LINC01392, TES, ENSG00000279086, ENSG00000213310, WASL, WASL-DT, AHCYL2, LINC-PINT, ENSG00000273297, NDUFB2, NDUFB2-AS1, ENSG00000270729, SMARCD3, MNX1, ENSG00000248538, AP006248.6, ASAH1, ENSG00000245281, CHILL1, TNFRSF10A, TNFRSF10A-DT, TTI2,
SNORD13, AC104051.1, SDCBP, DNAJC5B, SLCO5A1, SLCO5A1-AS1, RDH10-AS1, AC111149.2, STAU2-AS1, ENSG00000261437, RPL30, ENSG00000288752, RNF19A, AC027373.1, NACA4P, AP001208.1, ENSG00000253669, OXR1, ENSG00000253582, SYBU, SNTB1, AC068228.3, ENSG00000253227, TMEM65, RN7SL329P,
TRIB1, LOC105375750, LRATD2, ENSG00000253438, PCAT2, CCAT2, ENSG00000254275, NDRG1, LOC124900268, ENSG00000280326, DENND3-AS1, SLC45A4, PLEC, SMARCA2, AL137071.1, PLGRKT, GLDC, KDM4C, LURAP1L-AS1, HAUS6, RPS6, MTAP, ENSG00000264545, CAAP1, C9orf72,
PRSS3, AL133410.1, ENSG00000289159, TMC1, RPS2P34, ENSG00000289123, CENPP, NOL8, ZNF169, MIR6081, AL133477.3, RPL31P43, ECPAS, ENSG00000234692, PHF19, GSN, AL513122.2, LOC613206, NR6A1, ZBTB43, NIBAN2, STXBP1, LCN2, PTPA, AL161785.2,
RXRA, MIR4669, SNHG7, RNF224, TOR4A, EHMT1, ARRDC1-AS1, ACOT9, CDK16, ZNF41, ENSG00000196741, GRIPAP1, SYP, CCNB3, KDM5C, HUWE1, HEPH, JPX, ENSG00000274430, ENSG00000276784, RNF128, CAPN6, IL13RA1, STEEP1, IKBKG,
ENSG00000232155
